Organism: Homo sapiens
Source: Harmonizome dataset PFOCR Pathway Figure Associations 2023
Set type: pathway

Genes (8):
- GATA3 (GATA binding protein 3)
- IFNGR2 (interferon gamma receptor 2)
- IL13 (interleukin 13)
- IL4 (interleukin 4)
- IL4R (interleukin 4 receptor)
- STAT1 (signal transducer and activator of transcription 1)
- STAT4 (signal transducer and activator of transcription 4)
- STAT6 (signal transducer and activator of transcription 6)

Gene set: PMC2543934__F5
PPARG in Type 1/Type 2 T (NK) cell differentiation (Pathway Figure Optical Character Recognition, )
Study: PMC2543934
Link: https://pfocr.wikipathways.org/figures/PMC2543934__F5.html
